OPALIN+ LDLRAP1+ Layer 5-6 Oligodendrocyte CL0000128
Homo sapiens, Enrichr library Azimuth Cell Types 2021

Set type: marker genes of a cell type
Resource: https://azimuth.hubmapconsortium.org/

Genes (10):
ANK3, ENPP2, FRMD4B, LDLRAP1, NLGN1, OPALIN, PLP1, PLXDC2, RNF220, ST18
